microRNA set: Cardiac Progenitor Differentiation
Species: Homo sapiens
Database: miEAA, miRPathDB WikiPathways mature

microRNAs (24):
- hsa-miR-145-5p
- hsa-miR-34c-5p
- hsa-miR-203a-3p
- hsa-miR-199a-3p
- hsa-miR-29b-3p
- hsa-miR-34b-3p
- hsa-miR-4728-3p
- hsa-miR-876-3p
- hsa-miR-5695
- hsa-miR-663a
- hsa-miR-140-5p
- hsa-miR-139-3p
- hsa-miR-126-3p
- hsa-miR-139-5p
- hsa-miR-8075
- hsa-miR-296-5p
- hsa-miR-200c-3p
- hsa-miR-223-3p
- hsa-miR-146a-5p
- hsa-miR-128-3p
- hsa-miR-29b-1-5p
- hsa-miR-6881-5p
- hsa-miR-200b-3p
- hsa-miR-34a-5p
